# OFLOXACIN

Organism: Homo sapiens
Source: Probes & Drugs

Targets (29):
- ALB (albumin): biochemical pActivity 4.92
- ALDH1A1 (aldehyde dehydrogenase 1 family member A1): biochemical pActivity 4.6
- GABRA1 (gamma-aminobutyric acid type A receptor subunit alpha1): biochemical pActivity 4.96
- GABRA2 (gamma-aminobutyric acid type A receptor subunit alpha2): biochemical pActivity 4.96
- GABRA3 (gamma-aminobutyric acid type A receptor subunit alpha3): biochemical pActivity 4.96
- GABRA4 (gamma-aminobutyric acid type A receptor subunit alpha4): biochemical pActivity 4.96
- GABRA5 (gamma-aminobutyric acid type A receptor subunit alpha5): biochemical pActivity 4.96
- GABRA6 (gamma-aminobutyric acid type A receptor subunit alpha6): biochemical pActivity 4.96
- GABRB1 (gamma-aminobutyric acid type A receptor subunit beta1): biochemical pActivity 4.96
- GABRB2 (gamma-aminobutyric acid type A receptor subunit beta2): biochemical pActivity 4.96
- GABRB3 (gamma-aminobutyric acid type A receptor subunit beta3): biochemical pActivity 4.96
- GABRD (gamma-aminobutyric acid type A receptor subunit delta): biochemical pActivity 4.96
- GABRE (gamma-aminobutyric acid type A receptor subunit epsilon): biochemical pActivity 4.96
- GABRG1 (gamma-aminobutyric acid type A receptor subunit gamma1): biochemical pActivity 4.96
- GABRG2 (gamma-aminobutyric acid type A receptor subunit gamma2): biochemical pActivity 4.96
- GABRG3 (gamma-aminobutyric acid type A receptor subunit gamma3): biochemical pActivity 4.96
- GABRP (gamma-aminobutyric acid type A receptor subunit pi): biochemical pActivity 4.96
- GABRQ (gamma-aminobutyric acid type A receptor subunit theta): biochemical pActivity 4.96
- GYRA: inhibitor; biochemical pActivity 5.18; drug target
- GYRB: inhibitor; biochemical pActivity 5.18; drug target
- HPGD (15-hydroxyprostaglandin dehydrogenase): biochemical pActivity 5.05
- HRH3 (histamine receptor H3): biochemical pActivity 4.6
- HSD17B10 (hydroxysteroid 17-beta dehydrogenase 10): biochemical pActivity 4.8
- KDM4E (lysine demethylase 4E): biochemical pActivity 4.72
- PARC: inhibitor
- SKA: biochemical pActivity 5.43
- TAS2R9 (taste 2 receptor member 9): agonist
- TOP2A (DNA topoisomerase II alpha): inhibitor
- ZMPSTE24 (zinc metallopeptidase STE24): biochemical pActivity 5.71
